# Non-medullary thyroid carcinoma

Organism: Homo sapiens
Source: Enrichr library DisGeNET
Set type: genes associated with a disease
Resource: https://www.disgenet.org

Genes (81):
- ACP3 (acid phosphatase 3)
- ASAP1 (ArfGAP with SH3 domain, ankyrin repeat and PH domain 1)
- ASAP2 (ArfGAP with SH3 domain, ankyrin repeat and PH domain 2)
- BEGAIN (brain enriched guanylate kinase associated)
- BRAF (B-Raf proto-oncogene, serine/threonine kinase)
- CCDC6 (coiled-coil domain containing 6)
- DICER1 (dicer 1, ribonuclease III)
- DIO3 (iodothyronine deiodinase 3)
- DIO3OS (DIO3 opposite strand upstream RNA)
- DYNC1H1 (dynein cytoplasmic 1 heavy chain 1)
- FOXE1 (forkhead box E1)
- MINPP1 (multiple inositol-polyphosphate phosphatase 1)
- MIR1193 (microRNA 1193)
- MIR1197 (microRNA 1197)
- MIR1247 (microRNA 1247)
- MIR127 (microRNA 127)
- MIR134 (microRNA 134)
- MIR136 (microRNA 136)
- MIR154 (microRNA 154)
- MIR299 (microRNA 299)
- MIR300 (microRNA 300)
- MIR323A (microRNA 323a)
- MIR323B (microRNA 323b)
- MIR329-1 (microRNA 329-1)
- MIR337 (microRNA 337)
- MIR369 (microRNA 369)
- MIR370 (microRNA 370)
- MIR376A1 (microRNA 376a-1)
- MIR376A2 (microRNA 376a-2)
- MIR376B (microRNA 376b)
- MIR376C (microRNA 376c)
- MIR377 (microRNA 377)
- MIR379 (microRNA 379)
- MIR380 (microRNA 380)
- MIR381 (microRNA 381)
- MIR382 (microRNA 382)
- MIR409 (microRNA 409)
- MIR410 (microRNA 410)
- MIR411 (microRNA 411)
- MIR412 (microRNA 412)
- MIR431 (microRNA 431)
- MIR432 (microRNA 432)
- MIR433 (microRNA 433)
- MIR485 (microRNA 485)
- MIR487A (microRNA 487a)
- MIR487B (microRNA 487b)
- MIR493 (microRNA 493)
- MIR494 (microRNA 494)
- MIR495 (microRNA 495)
- MIR496 (microRNA 496)
- MIR539 (microRNA 539)
- MIR543 (microRNA 543)
- MIR654 (microRNA 654)
- MIR655 (microRNA 655)
- MIR656 (microRNA 656)
- MIR758 (microRNA 758)
- MIR770 (microRNA 770)
- MIR889 (microRNA 889)
- MRPS30 (mitochondrial ribosomal protein S30)
- MTOR (mechanistic target of rapamycin kinase)
- MTPAP (mitochondrial poly(A) polymerase)
- NKX2-1 (NK2 homeobox 1)
- NRAS (NRAS proto-oncogene, GTPase)
- PAPOLA (poly(A) polymerase alpha)
- PDAP1 (PDGFA associated protein 1)
- PIK3CA (phosphatidylinositol-4,5-bisphosphate 3-kinase catalytic subunit alpha)
- PIK3CB (phosphatidylinositol-4,5-bisphosphate 3-kinase catalytic subunit beta)
- PIK3CD (phosphatidylinositol-4,5-bisphosphate 3-kinase catalytic subunit delta)
- PIK3CG (phosphatidylinositol-4,5-bisphosphate 3-kinase catalytic subunit gamma)
- PPP2R5C (protein phosphatase 2 regulatory subunit B'gamma)
- PTEN (phosphatase and tensin homolog)
- REG3A (regenerating family member 3 alpha)
- RET (ret proto-oncogene)
- SNAI1 (snail family transcriptional repressor 1)
- SNAI2 (snail family transcriptional repressor 2)
- TCO (Thyroid carcinoma, nonmedullary, with cell oxyphilia)
- TUSC2 (tumor suppressor 2, mitochondrial calcium regulator)
- WARS1 (tryptophanyl-tRNA synthetase 1)
- WDR20 (WD repeat domain 20)
- ZEB1 (zinc finger E-box binding homeobox 1)
- ZEB2 (zinc finger E-box binding homeobox 2)
